Organism: Xenopus laevis
Source: Gene Ontology annotations
Aspect: molecular function
Evidence codes: IPI physical interaction; ISS sequence or structural similarity

Genes annotated directly (4):
- dvl2.L (dishevelled segment polarity protein 2 L homeolog): enables, IPI with sdc4.L PMID:16604063; IPI with sdc4.S PMID:16604063
- fzd7.S (frizzled class receptor 7 S homeolog): enables, ISS
- chrd.S (chordin, gene 1 S homeolog): enables, ISS
- fzd7.L (frizzled class receptor 7 L homeolog): enables, IPI with sdc4.L PMID:16604063; IPI with sdc4.S PMID:16604063

GO term: syndecan binding
Binding to syndecan, an integral membrane proteoglycan (250-300 kDa) associated largely with epithelial cells.
Identifier: GO:0045545
Parent terms: is a proteoglycan binding
